Organism: Homo sapiens
Source: ChEA3 tissue library, colon
Content: genes co-expressed with the factor in samples of this tissue

Co-expressed genes (300):
POLD2 RPUSD1 PSMD2 PRPF19 DOLK CCDC86 PRPS1 BCL2L12 POLR2E RHEB CPSF4 WRAP53 PSMB6 UBE2I UBL4A UBE2C MAPKAPK3 DCUN1D5 PSMC4 PRR7 EIF4EBP1 NHP2 SNAPC2 DRAP1 MAD2L2
GTF3C5 PSMD8 SNX8 ADRM1 PLOD3 EIF5A CDKN3 RANGRF GPN3 NCDN STOML2 SNRPC CHLSN NUP62 DDX56 TMEM185B BBLN MELK RRM2 EEF1E1 MRPS2 RFC5 SGTA SNU13 EXOSC5
AP2S1 TRAIP E2F6 PRKAR1B NOLC1 PSMA1 CHAC2 CPSF3 TUBA1C TK1 MRPL11 PEMT MRPL10 GNL1 POLR2F SWI5 CHCHD6 TARBP2 CHTF18 UBQLN4 RIN1 CDCA3 COPS6 UBE2T TBCB
COPS7A SMPD4 HNRNPC PSMB2 TIMCC ALKBH1 AKT1S1 ASF1B REXO4 RNF216 BANF1 DOK7 EMC6 NIP7 DOHH SNRPA SBDSP1 PTTG1 BUD31 ENOPH1 RNF25 PRMT3 CLPTM1 METTL13 NABP2
OLA1 ADISSP MRPS12 SCAF1 CHCHD2 SDHAF3 ERCC1 DUS4L YDJC PELP1 DDX49 IFRD2 LAS1L RPL26L1 GAR1 GLRX2 WDR18 MOSPD3 SNRNP40 NSUN2 NUFIP1 CLPB TIMM22 MALSU1 HARS1
RPA3 DPM2 CIMIP2C SZRD1 XRCC1 PSMD4 PAFAH1B3 CKS1B SLC75A1 WBP11 PKMYT1 POP7 MEN1 TOMM34 AIMP2 NOL11 XTBD1 MTHFD1 SAAL1 OGFOD1 JADE3 RPP40 SF3A2 MCAT PHLDA2
RPS5 SUMO2 HDAC2 HAUS7 PCNA SLC25A22 MRPL40 DUSP14 TMEM161A TEAD4 ZNF574 TBCA POLE2 CMTM7 TAF6 KPTN DDX12P C6orf52 TOP3A PRPF31 FANCG USB1 INCENP PIAS4 RFC2
PLRG1 PDAP1 RAD23A TRMT61A POGLUT2 TEDC2 PAM16 TMEM237 POLR2J TIMM10 UBALD1 DGCR6L B3GAT3 PSMB3 YARS2 ADORA1 KXD1 PAPSS1 MAP1S JPT1 TUSC2 ZNF473 ACTL6A LIG1 CDC20
CCNB2 FKBP3 TOMM5 TMEM70 SDAD1 UBE2S HMCES VCF1 NAT14 TROAP DHX16 CTPS1 BCCIP BLOC1S2 GNB1L POLR1C URM1 PRDX4 ALG3 ARL3 MTFR2 CCT4 TBL3 MRPL33 ZNRD2
H2AX PDCD5 POLR2D CLP1 TIMM8A NME2 ZNF282 TRMT1 RCC1 STIP1 DCPS ISL2 TNFRSF12A KLC2 CMTM8 PPIH ZNF232 CXXC5 MED22 METTL26 R3HCC1 SLCO4A1 MRPL43 HSBP1 MAGOH
FEN1 TTLL4 POLR2I EWSR1 EMD AP2M1 CEP131 RAE1 NAB2 TRIAP1 NDC1 STMN1 TKT TIMM9 ACP1 ARL6IP6 DYNC2I2 RHBDD2 CHERP BID BLVRA FXYD5 PDE6D ANAPC10 DGUOK
SLC10A3 NELFCD PHB1 SPRTN NDUFA8 MCTS1 TBP CCDC134 ZNF593 GNPDA1 KATNB1 PES1 COA4 ATP5MF PIK3R2 LONP1 CDCA8 ZNF511 ZBTB45 PYCR1 DPM1 GTF2E1 NOB1 JMJD7 KDELR1

Transcription factor: ELK1 (ETS transcription factor ELK1)
